# Dystonia, Paroxysmal

Organism: Homo sapiens
Source: DisGeNET, all sources
Class: Sign or Symptom

Score 0.3 or more (18):
DLAT, ACTB, ATP1A3, CHRNA4, COL6A3, CYP2D6, TOR1A, GCH1, GNAL, SCP2, TH, PRKRA, KMT2B, CIZ1, THAP1, SLC30A10, ANO3, SERAC1

Score 0.1 to 0.3 (8):
PNKD FLG SCN2A SLC2A1 FARS2 TBC1D24 PRRT2 CCDST

Score below 0.1, mostly text-mined (2):
- LGI1 (leucine rich glioma inactivated 1)
- DNM1L (dynamin 1L)

UMLS: C0393588
